# abnormal head shape

Organism: Mus musculus
Source: Mouse Genome Informatics, Mammalian Phenotype annotations of single-gene genotypes

any anomaly in the characteristic surface outline or contour of a head of an organism

Genes whose perturbation gives this phenotype (65):
- Anapc15 (anaphase promoting complex C subunit 15): Anapc15<tm1.1(KOMP)Vlcg>/Anapc15<tm1.1(KOMP)Vlcg>
- Kif1b (kinesin family member 1B): Kif1b<tm1b(KOMP)Wtsi>/Kif1b<tm1b(KOMP)Wtsi>
- Pkdcc (protein kinase domain containing, cytoplasmic): Pkdcc<em1(IMPC)Mbp>/Pkdcc<em1(IMPC)Mbp>
- Cep135 (centrosomal protein 135): Cep135<em1(IMPC)J>/Cep135<em1(IMPC)J>
- Mthfd1l (methylenetetrahydrofolate dehydrogenase (NADP+ dependent) 1-like): Mthfd1l<tm1b(EUCOMM)Wtsi>/Mthfd1l<tm1b(EUCOMM)Wtsi> PMID:23267094
- Sptan1 (spectrin alpha, non-erythrocytic 1): Sptan1<em1(IMPC)Mbp>/Sptan1<em1(IMPC)Mbp>
- Atp13a1 (ATPase type 13A1): Atp13a1<em1(IMPC)Tcp>/Atp13a1<em1(IMPC)Tcp>; Atp13a1<em1(IMPC)Tcp>/Atp13a1<+>
- T (brachyury, T-box transcription factor T): T/T
- Src (src proto-oncogene, non-receptor tyrosine kinase): Src<tm1Sor>/Src<tm1Sor> PMID:1997203
- Nxn (nucleoredoxin): Nxn<tm1b(EUCOMM)Wtsi>/Nxn<tm1b(EUCOMM)Wtsi>; Nxn<em1(IMPC)Bay>/Nxn<em1(IMPC)Bay>
- Grhl2 (grainyhead like transcription factor 2): Grhl2<em1(IMPC)Mbp>/Grhl2<em1(IMPC)Mbp>
- Pign (phosphatidylinositol glycan anchor biosynthesis, class N): Pign<em1(IMPC)Mbp>/Pign<em1(IMPC)Mbp>
- Top2b (topoisomerase (DNA) II beta): Top2b<em1(IMPC)Mbp>/Top2b<em1(IMPC)Mbp>
- Disp1 (dispatched RND transporter family member 1): Disp1<icb>/Disp1<icb> PMID:12372258
- Tmem107 (transmembrane protein 107): Tmem107<tm1Lex>/Tmem107<tm1Lex> PMID:28954202
- Amt (aminomethyltransferase): Amt<em1(IMPC)Tcp>/Amt<em1(IMPC)Tcp>
- Col2a1 (collagen, type II, alpha 1): Col2a1<mc13>/Col2a1<mc13> PMID:25541700
- Dnmt3b (DNA methyltransferase 3B): Dnmt3b<em1(IMPC)Mbp>/Dnmt3b<em1(IMPC)Mbp>
- Rexo1 (REX1, RNA exonuclease 1): Rexo1<em1(IMPC)J>/Rexo1<em1(IMPC)J>
- Larp1 (La ribonucleoprotein 1, translational regulator): Larp1<em1(IMPC)Mbp>/Larp1<em1(IMPC)Mbp>
- Adamts6 (ADAM metallopeptidase with thrombospondin type 1 motif 6): Adamts6<em1(IMPC)Mbp>/Adamts6<em1(IMPC)Mbp>
- Tmem209 (transmembrane protein 209): Tmem209<em1(IMPC)Tcp>/Tmem209<em1(IMPC)Tcp>
- Jmjd6 (jumonji domain containing 6): Jmjd6<tm1Gbf>/Jmjd6<tm1Gbf> PMID:15345036
- Atr (ataxia telangiectasia and Rad3 related): Atr<tm1Ofc>/Atr<tm1Ofc> PMID:19620979
- Vangl2 (VANGL planar cell polarity 2): Vangl2<em1(IMPC)Mbp>/Vangl2<em1(IMPC)Mbp>
- Ubn2 (ubinuclein 2): Ubn2<em1(IMPC)Tcp>/Ubn2<em1(IMPC)Tcp>
- Csnk2a1 (casein kinase 2, alpha 1 polypeptide): Csnk2a1<tm1Dcs>/Csnk2a1<tm1Dcs> PMID:17954558
- Uggt1 (UDP-glucose glycoprotein glucosyltransferase 1): Uggt1<em1(IMPC)Mbp>/Uggt1<em1(IMPC)Mbp>
- b2b2362.2Clo: b2b2362.2Clo/b2b2362.2Clo
- Kcnj13 (potassium inwardly-rectifying channel, subfamily J, member 13): Kcnj13<tm1b(KOMP)Wtsi>/Kcnj13<tm1b(KOMP)Wtsi>
- Slc25a1 (solute carrier family 25 (mitochondrial carrier, citrate transporter), member 1): Slc25a1<tm1b(EUCOMM)Wtsi>/Slc25a1<tm1b(EUCOMM)Wtsi>
- Cep290 (centrosomal protein 290): Cep290<em1(IMPC)Mbp>/Cep290<em1(IMPC)Mbp>
- Sox9 (SRY (sex determining region Y)-box 9): Sox9<Bbfc>/Sox9<+> PMID:26234751
- Ebf2 (early B cell factor 2): Ebf2<em1(IMPC)Mbp>/Ebf2<em1(IMPC)Mbp>
- Ak7 (adenylate kinase 7): Ak7<Gt(OST434404)Lex>/Ak7<Gt(OST434404)Lex> PMID:21746835
- Pomk (protein-O-mannose kinase): Pomk<Gt(OST243203)Lex>/Pomk<Gt(OST243203)Lex> PMID:21746835
- am (amputated): am/am PMID:7441149
- Enkur (enkurin, TRPC channel interacting protein): Enkur<em1(IMPC)Mbp>/Enkur<em1(IMPC)Mbp>
- Nfia (nuclear factor I/A): Nfia<tm1Rmg>/Nfia<tm1Rmg> PMID:10518556
- Mboat7 (membrane bound O-acyltransferase domain containing 7): Mboat7<tm1Lex>/Mboat7<tm1Lex> PMID:21746835
- Lrp6 (low density lipoprotein receptor-related protein 6): Lrp6<Cd>/Lrp6<Cd>
- Vcl (vinculin): Vcl<tm1Eda>/Vcl<tm1Eda> PMID:9486805
- Slmap (sarcolemma associated protein): Slmap<em1(IMPC)J>/Slmap<em1(IMPC)J>
- Sufu (SUFU negative regulator of hedgehog signaling): Sufu<b2b273Clo>/Sufu<b2b273Clo>
- Axin2 (axin 2): Axin2<tm1b(KOMP)Wtsi>/Axin2<tm1b(KOMP)Wtsi>
- Hmox1 (heme oxygenase 1): Hmox1<em1(IMPC)Mbp>/Hmox1<em1(IMPC)Mbp>
- Dzip1l (DAZ interacting protein 1-like): Dzip1l<em1(IMPC)J>/Dzip1l<em1(IMPC)J>
- Zfp414 (zinc finger protein 414): Zfp414<em1(IMPC)Bay>/Zfp414<em1(IMPC)Bay>
- Snx3 (sorting nexin 3): Snx3<tm1.1(KOMP)Vlcg>/Snx3<tm1.1(KOMP)Vlcg>
- Apaf1 (apoptotic peptidase activating factor 1): Apaf1<tm1Mak>/Apaf1<tm1Mak> PMID:9753321
- Gramd1b (GRAM domain containing 1B): Gramd1b<em1(IMPC)J>/Gramd1b<em1(IMPC)J>
- Sec24b (SEC24 homolog B, COPII coat complex component): Sec24b<em1(IMPC)Tcp>/Sec24b<em1(IMPC)Tcp>
- Zfp503 (zinc finger protein 503): Zfp503<em1(IMPC)Mbp>/Zfp503<em1(IMPC)Mbp>
- Minute (minute imprinted gene in the Igf2 region): Minute/Minute<+> PMID:11001929
- Slc10a7 (solute carrier family 10 (sodium/bile acid cotransporter family), member 7): Slc10a7<tm1a(EUCOMM)Hmgu>/Slc10a7<tm1a(EUCOMM)Hmgu> PMID:30082715
- b2b2362Clo: b2b2362Clo/b2b2362Clo
- Slc35d1 (solute carrier family 35 (UDP-glucuronic acid/UDP-N-acetylgalactosamine dual transporter), member D1): Slc35d1<tm2b(EUCOMM)Hmgu>/Slc35d1<tm2b(EUCOMM)Hmgu>
- Gli2 (GLI-Kruppel family member GLI2): Gli2<tm1Alj>/Gli2<tm1Alj> PMID:9006072
- Tmem132a (transmembrane protein 132A): Tmem132a<tm1b(KOMP)Wtsi>/Tmem132a<tm1b(KOMP)Wtsi>
- Fgfr2 (fibroblast growth factor receptor 2): Fgfr2<tm3Ewj>/Fgfr2<+> PMID:22585574
- Pcnt (pericentrin (kendrin)): Pcnt<Gt(RRU388)Byg>/Pcnt<Gt(RRU388)Byg> PMID:25220058
- Rbm45 (RNA binding motif protein 45): Rbm45<em1(IMPC)J>/Rbm45<em1(IMPC)J>
- Hesx1 (homeobox gene expressed in ES cells): Hesx1<em1(IMPC)J>/Hesx1<em1(IMPC)J>
- Cnnm2 (cyclin M2): Cnnm2<tm1.1(KOMP)Vlcg>/Cnnm2<tm1.1(KOMP)Vlcg>
- Phgdh (3-phosphoglycerate dehydrogenase): Phgdh<tm1b(KOMP)Wtsi>/Phgdh<tm1b(KOMP)Wtsi>

Further genes annotated to more specific terms (72):
- 2700049A03Rik (RIKEN cDNA 2700049A03 gene)
- abn
- Alx1 (ALX homeobox 1)
- Arnt (aryl hydrocarbon receptor nuclear translocator)
- Arsb (arylsulfatase B)
- Axin1 (axin 1)
- b2b370.1Clo
- b2b370Clo
- Bdnf (brain derived neurotrophic factor)
- bh (brain hernia)
- Bhd (broad headed)
- Bpnt2 (3'(2'), 5'-bisphosphate nucleotidase 2)
- Braf (B-Raf proto-oncogene, serine/threonine kinase)
- Cacna1s (calcium channel, voltage-dependent, L type, alpha 1S subunit)
- cby (chubby)
- Chuk (conserved helix-loop-helix ubiquitous kinase)
- Cilk1 (ciliogenesis associated kinase 1)
- Col11a1 (collagen, type XI, alpha 1)
- crf29
- Crkl (Crk like proto-oncogene, adaptor protein)
- Csgalnact1 (chondroitin sulfate N-acetylgalactosaminyltransferase 1)
- Ctnnb1 (catenin beta 1)
- Cyp51 (cytochrome P450, family 51)
- E2f4 (E2F transcription factor 4)
- Ednra (endothelin receptor type A)
- Eml1 (echinoderm microtubule associated protein like 1)
- Fat1 (FAT atypical cadherin 1)
- Fgf9 (fibroblast growth factor 9)
- Fgfr3 (fibroblast growth factor receptor 3)
- Foxh1 (forkhead box H1)
- Frem1 (Fras1 related extracellular matrix protein 1)
- Gena140
- Gena339
- Gsx1 (GS homeobox 1)
- Gtf2i (general transcription factor II I)
- Gtf2ird1 (general transcription factor II I repeat domain-containing 1)
- Gusb (glucuronidase, beta)
- Hmga2 (high mobility group AT-hook 2)
- Kat6b (K(lysine) acetyltransferase 6B)
- Kif14 (kinesin family member 14)
- Lmnb1 (lamin B1)
- Ltbp3 (latent transforming growth factor beta binding protein 3)
- Maf (MAF bZIP transcription factor)
- Mmp14 (matrix metallopeptidase 14 (membrane-inserted))
- Msx1 (msh homeobox 1)
- Ndst1 (N-deacetylase/N-sulfotransferase (heparan glucosaminyl) 1)
- Nek1 (NIMA (never in mitosis gene a)-related expressed kinase 1)
- Nipbl (NIPBL cohesin loading factor)
- Nosip (nitric oxide synthase interacting protein)
- Npr2 (natriuretic peptide receptor 2)
- Otx2 (orthodenticle homeobox 2)
- pad (paddle)
- Pgap1 (post-GPI attachment to proteins 1)
- Pgap2 (post-GPI attachment to proteins 2)
- pn (pugnose)
- Psip1 (PC4 and SFRS1 interacting protein 1)
- Ptch1 (patched 1)
- Rgsc1532
- Rgsc1679
- Rgsc1682
- Rgsc1707
- Rgsc566
- Rgsc906
- Rit1 (Ras-like without CAAX 1)
- Sf3b4 (splicing factor 3b, subunit 4)
- sho (shorthead)
- Sho2
- Tbx15 (T-box 15)
- Tcof1 (treacle ribosome biogenesis factor 1)
- Tmem94 (transmembrane protein 94)
- Trp53bp2 (transformation related protein 53 binding protein 2)
- Zic2 (zinc finger protein of the cerebellum 2)

Identifier: MP:0011495
Parent terms: is a abnormal craniofacial morphology; is a abnormal head morphology
Child terms with annotated genes: broad head (10); shortened head (44); narrow head (6); proboscis (11); otocephaly (2); flat head (6); round head (11); trigonocephaly (1)
